Organism: Homo sapiens
Source: Enrichr library GWAS Catalog 2025
Set type: genes mapped to variants associated with a trait
Resource: https://www.ebi.ac.uk/gwas

Genes (26):
FBXO15, HLA-B, MICB, SOX9, ADGRV1, SULF1, MEF2A, EXOC1, MCCD1, ELF1, MICA, INS-IGF2, LRRC28, VSTM2A, TBXAS1, CLDN23, ZNF804B, GSDMB, HLA-DQB1, PRAG1, HLA-DRB1, HLA-C, GABRB1, TNF, HLA-DQA1,
SLCO5A1

Gene set: CERVICAL CANCER
